PITX2 human tf ARCHS4 coexpression
Homo sapiens, Enrichr library ARCHS4 TFs Coexp

Set type: genes whose expression correlates most with the named gene across public RNA-seq samples
Resource: http://amp.pharm.mssm.edu/archs4

Genes (299):
AC006042.8, ACAA2, ACTA1, ACTN2, ACTN3, ADAMTS5, ADPRHL1, ADSS1, AFP, AGL, ALPK3, AMPD1, ANKRD2, ANKRD23, APLP2, APOA1, APOA2, APOA4, APOBEC2, ARHGAP42, ARHGAP6, ARPC3P5, ARSL, ART1, ASB10,
ASB2, ASB5, ATP2A1, B4GALT4, BAMBI, BIN1, BPNT2, BTBD9, C10orf71, CA3, CACNA1S, CACNG1, CALU, CAND2, CAP2, CAPN3, CASK, CASQ1, CAV3, CBLN2, CFL2, CHRND, CHRNG, CKM, CKMT2,
CMYA5, COL5A2, COQ8A, CORO6, COX6A2, COX7A1, CPEB3, CSRP3, CYB5R1, DCAF6, DCPH1, DDIT4L, DENND2C, DES, DHRS7C, DUSP13B, DUSP29, EGFLAM, ENO3, FAM114A1, FBP2, FBXO40, FGB, FGFR2, FGG,
FHL1, FHL3, FILIP1L, FITM1, FLNC, FRZB, FXYD1, FYCO1, GAMT, GATA5, GATA6, GPX8, GSTA2, GXYLT2, HAND1, HAS2, HEG1, HHATL, HJV, HMGCS2, HNRNPA3P5, HOXC10, HRC, HSPB2, HSPB2-C11orf52,
HSPB6, HSPB8, IDH1, IDI2, IHH, ITGB1BP2, JPH1, JPH2, KAT7, KCNJ12, KDELR3, KIDINS220, KLHL30, KLHL31, KLHL38, KLHL40, KLHL41, KRT18P63, KRT223P, LAMA1, LAMB1, LBX1, LDB3, LMCD1, LMOD2,
LRRC14B, LRRC2, LRRC20, LRRC30, LRRC39, LRRN4, LYPD6B, MB, MEIS2, MEST, MSS51, MSX2, MUSTN1, MYADML2, MYBPC1, MYBPC2, MYF6, MYH2, MYH7, MYL1, MYL11, MYL2, MYL3, MYLK2, MYO18B,
MYOD1, MYOM1, MYOM2, MYOM3, MYOT, MYOZ1, MYOZ3, MYPN, NAP1L3, NEB, NMRK2, NPY2R, NRAP, NT5C1A, OBSCN, OLFML3, ONECUT2, OR6M1, OSTC, P3H2, PABPC4L, PABPC5, PACSIN3, PCDH7, PCDH8,
PDHA1, PDLIM3, PDLIM5, PEBP4, PERM1, PFKFB1, PGAM2, PGM1, PGM3, PHKA1, PKIA, PLA2G12B, PLPP7, POPDC3, PPARGC1A, PPDPFL, PPIC, PPP1R2P6, PPP1R3A, PPP1R3C, PRDX4, PRKAB2, PRKAG3, PROB1, PSMB5,
PTP4A3, PTPN14, PYGM, RAPSN, RBM24, RHOBTB3, RP11-451G4.2, RP11-578F21.1, RP11-69M1.3, RP11-766F14.2, RP11-792A8.1, RP4-800M22.1, RPL3L, RPL7P3, RSPO4, RTN2, RYR1, S100A10, S100A13, SCN4A, SCN7A, SEC63P1, SEMA6C, SERPINA7, SERTAD4,
SETD7, SGCA, SGCD, SGCG, SH2D7, SH3BGR, SHISA4, SIM1, SLC25A4, SLN, SMCO1, SMIM10L2A, SMOC2, SMPX, SMTNL1, SMTNL2, SMYD1, SORCS3, SPARC, SPEG, SRL, STAC3, STBD1, STXBP6, STYXL2,
SULF1, SVIL, SYAP1, SYNPO, SYNPO2, SYNPO2L, SYPL2, SYTL5, TBCA, TBX15, TCAF1, TCAP, TCEA3, TCEAL8, TCEAL9, TEAD1, TMEM38A, TMEM52, TMEM88, TMEM98, TMOD4, TMSB4XP4, TNNC1, TNNC2, TNNI1,
TNNI2, TNNT1, TNNT3, TPM2, TRDN, TRIM54, TRIM63, TRIR, TTN, TXLNB, UCP3, UGT3A1, UNC45B, UNC93B3, USP13, VGLL2, VTN, XIRP2, ZNF106, ZNF204P, ZNF385B, ZNF503, ZNF587, ZNF705D
